Organism: Homo sapiens
Source: Enrichr library Rummagene signatures
Set type: gene sets mined from supplementary tables of open-access papers
Resource: https://rummagene.com/

Labelled down (368):
CDK17, SELE, ECM2, NAP1L1, ANGPT1, POLK, GPR183, CEBPZ, MARCKS, IFIT2, SHC4, ARHGEF6, NOP58, ATP11C, EIF1AY, PLK2, FGF1, RB1CC1, CLEC2D, ARHGAP15, SMC5, OSGIN2, DCLRE1C, COL10A1, CNST,
LRRK2, NSUN6, LCORL, LRRCC1, TAS2R13, SOX5, TTC21B, PDE1A, DSEL, RASA2, EPS8, ARRDC4, UTRN, ITGB8, WDR19, RANBP2, TAS2R45, KLF10, THBS1, CDH19, RSL24D1, ATRNL1, U2SURP, PELI1, NPAT,
ZNF117, MKLN1, SMC4, EGR1, ATF6, SAMSN1, PLSCR1, MNDA, TAS2R20, TMOD3, LUC7L3, RANBP3L, RIGI, JMJD1C, ZNF726, TBC1D15, ALG13, TAS2R43, SLC20A1, PRKAA2, UGCG, CREBZF, SCN7A, PLEKHH2, MFHAS1,
CLOCK, HLA-DQA1, EDNRA, CCNL1, ZNF728, NR4A2, TAS2R33, SLC36A4, EGR3, IFIT1B, NFKBIZ, CHL1, DOCK4, MBOAT2, KLF8, BCLAF1, RFC1, ZFP36, IFT74, TFRC, CAPZA1, PTGER3, NR4A3, TXLNG, SESN3,
ATP1B3, UBR1, FCGR3A, ZNF208, IFI44, GAS2L3, PMP2, FOSB, NFIL3, HNRNPU, IFIT3, PTGS2, IFIH1, WSB1, OSBPL8, ZNF732, PPIG, ICAM1, TAS2R50, TFPI, RASGEF1B, PHLDA1, IFIT1, PIGK, ST6GALNAC2,
ZMAT1, SRSF1, EIF1AX, SMC2, ADH1A, SIK1, CD46, HLA-DRB5, ARID4A, CXCL1, TAS2R19, TAS2R30, CAST, PDE3A, GCC2, CHD1, CEP290, WDR75, MOXD1, TNFSF13B, UAP1, BAZ1A, RGS2, UBE2W, NMRK1,
TMF1, GLRB, ID4, ZRANB2, CH25H, DMTF1, ZNF490, CTH, FAR1, SLC35F5, NABP1, TIA1, MTPN, BLZF1, EIF2S3, SCGB3A2, ZNF148, PLAUR, FAP, MGAT4C, BTG2, BIRC2, PPM1A, DOCK10, ETNK1,
LY75-CD302, CXCL2, LY75, NRXN1, EIF2AK2, SLC38A2, SCFD1, SP100, ADH1B, ADH1C, DIS3, CEP20, SLC2A3, DDX60, GPCPD1, ZNF280D, ST6GALNAC5, TOB1, RFTN2, ZNF99, ARL5B, RDX, GK5, CLEC7A, CCNH,
RGS16, SLC2A14, SMN1, PHTF2, ATF7IP, BHLHE40, HACD4, MKX, FRY, CWC22, PPIP5K2, HES1, CAPN7, LARP7, WASHC4, ASCC3, ORC2, RNF152, C2CD3, STXBP5, ID3, RPEL1, PAXBP1, PRMT9, IL6,
ATP6V1D, VAMP4, SKIL, UFL1, NR4A1, VPS13A, CDK13, PIK3CA, SMCHD1, CHMP1B, ADAMTS4, HLA-DRB4, CEP162, B3GALT2, TTN, TAS2R14, CACNA2D1, STXBP3, IVNS1ABP, NEMF, PJA2, INSIG2, SAT1, PANK2, KCTD9,
CKAP2, BCL2A1, ZNF716, H3-5, TLR3, PPP1R15B, ANGPT2, MYO1B, NAIP, RNF122, CACNB4, IFT80, RNPC3, USP16, TMOD2, DYNC2H1, CHML, NAMPT, CAPRIN2, SGK1, PEAK1, ZNF107, PCF11, TRPM7, TAS2R46,
CCDC14, THSD7A, SENP7, CENPC, UACA, ZNF91, TAS2R31, ITGA1, FCGR3B, ZNF638, KRR1, RAPGEF5, FOS, FBXO32, ZNF235, OXR1, CD69, PYHIN1, HLA-DRB1, HLA-DQA2, NR2F2, PIBF1, GPR135, COPS2, CETN3,
PTCH1, SOCS3, EGR2, PDE10A, SCG2, EIF2S3B, SLC33A1, ZFAND5, KTN1, H3-3A, FGF7, USP15, TUSC3, RC3H1, PLA2R1, CHURC1, MTREX, AASS, JUNB, SMN2, RNF217, CXCL3, KCNJ15, ZFYVE16, HLA-DRB3,
SYTL2, FAS, THOC1, FYB1, MIS18BP1, GALNT1, ARRDC3, ZNF90, TAS2R36, ZNF718, RSAD2, ARHGAP5, TNFAIP3, IL1B, ZNF595, RAP2A, PTPN12, ENPEP, PGAP1, KRCC1, PGM2, SNX7, CIRSR, SLC5A3, CEP126,
GADD45B, IER3, RPE, NFE2L3, SERPINE2, EML4, REL, HSPA1B, PDGFRA, TNFAIP6, NDUFB2, ZNF729, ZNF708, NRARP, ANKRD49, RNF149, RBM26, ALCAM

Gene list: PMC7444390-Supplementary Data3.xlsx-Down GO Gene-Unnamed 2
Study: PMC7444390
